Atf2 (activating transcription factor 2)
Rattus norvegicus, TransmiR v3, literature

Activated microRNAs (1):
- rno-mir-335: bone marrow mesenchymal stem cells, ChIP; PMID 37653390
